# nucleoside monophosphate kinase activity

Organism: Xenopus laevis
Source: Gene Ontology annotations
Aspect: molecular function
Evidence codes: IEA electronic annotation

Catalysis of the reaction: a ribonucleoside 5'-phosphate + ATP = a ribonucleoside 5'-diphosphate + ADP.

Genes annotated directly: enables, IEA (5):
cmpk1.S, cmpk1.L, guk1.L, ak1.S, ak1.L

Further genes annotated to more specific terms (12):
ak2.L, ak2.S, ak3.L, ak3.S, ak4.L, ak4.S, ak5.S, ak6.L, ak6.S, ak7.S, ak8.L, guk1.S

Identifier: GO:0050145
Synonyms: nucleoside-phosphate kinase activity
Parent terms: is a phosphotransferase activity, phosphate group as acceptor; is a nucleobase-containing compound kinase activity
Child terms with annotated genes: AMP kinase activity (14); GMP kinase activity (2); UMP kinase activity (2); CMP kinase activity (2)
